GO term: [pyruvate dehydrogenase (acetyl-transferring)]-phosphatase activity
Species: Mus musculus
Database: Gene Ontology annotations
Description: Catalysis of the reaction: O-phospho-L-seryl-[pyruvate dehydrogenase E1 alpha subunit] + H2O = L-seryl-[pyruvate dehydrogenase E1 alpha subunit] + phosphate.
Identifier: GO:0004741
Synonyms: [pyruvate dehydrogenase (lipoamide)] phosphatase activity; [pyruvate dehydrogenase (lipoamide)] phosphatase, intrinsic catalyst activity; pyruvate dehydrogenase (lipoamide) phosphatase activity
Parent terms: is a protein serine/threonine phosphatase activity
Aspect: molecular function
Evidence codes: IBA biological aspect of ancestor; IEA electronic annotation; ISO sequence orthology; ISS sequence or structural similarity

Genes annotated directly (2):
- Pdp1 (pyruvate dehydrogenase phosphatase catalytic subunit 1): enables, IEA; ISS; IBA; ISO
- Pdp2 (pyruvate dehydrogenase phosphatase catalytic subunit 2): enables, IEA; ISS; IBA; ISO
